# intracellular pH reduction (GO:0051452)

Organism: Drosophila melanogaster
Source: FlyEnrichr library GO Biological Process 2018
Set type: genes annotated to a Gene Ontology biological process

Genes (15):
- Rab14 (Rab14)
- Vha100-3 (Vacuolar H[+] ATPase 100kD subunit 3)
- GPHR (Golgi pH Regulator)
- ClC-c (Chloride channel-c)
- Vha100-2 (Vacuolar H[+] ATPase 100kD subunit 2)
- Vha68-2 (Vacuolar H[+] ATPase 68 kDa subunit 2)
- Vha55 (Vacuolar H[+]-ATPase 55kD subunit)
- VhaAC39-1 (Vacuolar H[+] ATPase AC39 subunit 1)
- Vha100-5 (Vacuolar H[+] ATPase 100kD subunit 5)
- Vha100-4 (Vacuolar H[+] ATPase 100kD subunit 4)
- Rbcn-3B (Rabconnectin-3B)
- Rbcn-3A (Rabconnectin-3A)
- Vha68-1 (Vacuolar H[+] ATPase 68kD subunit 1)
- Vha100-1 (Vacuolar H[+] ATPase 100kD subunit 1)
- VhaAC39-2 (Vacuolar H[+] ATPase AC39 subunit 2)
